GO term: positive regulation of neutrophil degranulation
Species: Sus scrofa
Database: Gene Ontology annotations
Description: Any process that activates or increases the frequency, rate or extent of neutrophil degranulation.
Identifier: GO:0043315
Synonyms: positive regulation of neutrophil granule exocytosis; up regulation of neutrophil degranulation; up-regulation of neutrophil degranulation; upregulation of neutrophil degranulation
Parent terms: is a positive regulation of myeloid leukocyte mediated immunity; is a positive regulation of leukocyte degranulation; is a regulation of neutrophil degranulation; is a positive regulation of immune response
Regulates: positively regulates neutrophil degranulation
Aspect: biological process
Evidence codes: IBA biological aspect of ancestor; IEA electronic annotation

Genes annotated directly (2):
- ITGB2 (integrin subunit beta 2): involved in, IEA
- CD177 (CD177 molecule): involved in, IBA
